# heart trabecula formation

Organism: Mus musculus
Source: Gene Ontology annotations
Aspect: biological process
Evidence codes: IBA biological aspect of ancestor; IEP expression pattern; IGI genetic interaction; IMP mutant phenotype

The process of creating a trabecula in the heart. A trabecula is a tissue element in the form of a small beam, strut or rod.

Genes annotated directly (15):
- Adamts1 (ADAM metallopeptidase with thrombospondin type 1 motif 1): acts upstream of or within, IMP PMID:18267097
- Tgfbr3 (transforming growth factor, beta receptor III): involved in, IMP PMID:12773577
- Adgrg6 (adhesion G protein-coupled receptor G6): involved in, IMP PMID:24082093; IBA
- Rbp4 (retinol binding protein 4, plasma): involved in, IMP PMID:12663486
- Fkbp1a (FK506 binding protein 1a): involved in, IMP PMID:9461216
- Cav3 (caveolin 3): acts upstream of or within, IMP PMID:19535499
- Egln1 (egl-9 family hypoxia-inducible factor 1): acts upstream of or within, IMP PMID:16966370
- Smarca4 (SWI/SNF related, matrix associated, actin dependent regulator of chromatin, subfamily a, member 4): acts upstream of or within, IGI with Adamts1 PMID:18267097
- Bmp10 (bone morphogenetic protein 10): involved in, IMP PMID:15073151
- Ovol2 (ovo like zinc finger 2): acts upstream of or within, IMP PMID:17573777
- Fhl2 (four and a half LIM domains 2): involved in, IEP PMID:15509787
- Hey2 (hairy/enhancer-of-split related with YRPW motif 2): involved in, IMP PMID:17259303
- Tek (TEK receptor tyrosine kinase): involved in, IMP PMID:7958865
- Nkx2-5 (NK2 homeobox 5): acts upstream of or within, IMP PMID:16510504
- Srf (serum response factor): acts upstream of or within, IMP PMID:15569937

Identifier: GO:0060347
Synonyms: cardiac trabecula formation; cardiac trabeculation; heart trabeculation
Parent terms: is a trabecula formation; part of cardiac chamber morphogenesis; part of heart trabecula morphogenesis
